Organism: Xenopus laevis
Source: Alliance of Genome Resources disease annotations
Evidence codes: IEA electronic annotation

Associated genes (27):
- gpx1.S (glutathione peroxidase 1 S homeolog): implicated via orthology, IEA based on GPX1 (Hsa)
- hspg2.L (heparan sulfate proteoglycan 2 L homeolog): marker via orthology, IEA based on HSPG2 (Hsa)
- tshb.L (thyroid stimulating hormone beta L homeolog): marker via orthology, IEA based on TSHB (Hsa)
- gpx1.L (glutathione peroxidase 1 L homeolog): implicated via orthology, IEA based on GPX1 (Hsa)
- neurod1.S (neuronal differentiation 1 S homeolog): implicated via orthology, IEA based on NEUROD1 (Hsa)
- f2.S (coagulation factor II, thrombin S homeolog): marker via orthology, IEA based on F2 (Hsa)
- gip.L (gastric inhibitory polypeptide L homeolog): marker via orthology, IEA based on GIP (Hsa)
- glrx5.S (glutaredoxin 5 S homeolog): implicated via orthology, IEA based on GLRX5 (Hsa)
- ptch1.S (patched 1 S homeolog): marker via orthology, IEA based on PTCH1 (Hsa)
- tf.L (transferrin L homeolog): implicated via orthology, IEA based on TF (Hsa)
- sdc1.L (syndecan 1 L homeolog): marker via orthology, IEA based on SDC1 (Hsa)
- pdx1.L (pancreatic and duodenal homeobox 1 L homeolog): implicated via orthology, IEA based on PDX1 (Hsa)
- sod1.L (superoxide dismutase 1 L homeolog): implicated via orthology, IEA based on SOD1 (Hsa)
- tf.S (transferrin S homeolog): implicated via orthology, IEA based on TF (Hsa)
- f7.S (coagulation factor 7 (serum prothrombin conversion accelerator) S homeolog): marker via orthology, IEA based on F7 (Hsa)
- neurod1.L (neuronal differentiation 1 L homeolog): implicated via orthology, IEA based on NEUROD1 (Hsa)
- glrx5.L (glutaredoxin 5 L homeolog): implicated via orthology, IEA based on GLRX5 (Hsa)
- sod1.S (superoxide dismutase 1 S homeolog): implicated via orthology, IEA based on SOD1 (Hsa)
- itgav.L (integrin subunit alpha V L homeolog): marker via orthology, IEA based on ITGAV (Hsa)
- sdc1.S (syndecan 1 S homeolog): marker via orthology, IEA based on SDC1 (Hsa)
- ptch1.L (patched 1 L homeolog): marker via orthology, IEA based on PTCH1 (Hsa)
- f2.L (coagulation factor II, thrombin L homeolog): marker via orthology, IEA based on F2 (Hsa)
- gip.S (gastric inhibitory polypeptide S homeolog): marker via orthology, IEA based on GIP (Hsa)
- il6.S (interleukin 6 S homeolog): marker via orthology, IEA based on IL6 (Hsa)
- il6.L (interleukin 6 L homeolog): marker via orthology, IEA based on IL6 (Hsa)
- pdx1.S (pancreatic and duodenal homeobox 1 S homeolog): implicated via orthology, IEA based on PDX1 (Hsa)
- tshb.S (thyroid stimulating hormone beta S homeolog): marker via orthology, IEA based on TSHB (Hsa)

Further genes annotated to more specific terms (10):
- neurog3.S (neurogenin 3 S homeolog)
- hnf1a.S (HNF1 homeobox A S homeolog)
- neurog3.L (neurogenin 3 L homeolog)
- ccl5.S (chemokine (C-C motif) ligand 5 S homeolog)
- pax6.L (paired box 6 L homeolog)
- hspd1.S (heat shock protein family D (Hsp60) member 1 S homeolog)
- pax6.S (paired box 6 S homeolog)
- hnf1a.L (HNF1 homeobox A L homeolog)
- ccl5.L (chemokine (C-C motif) ligand 5 L homeolog)
- hspd1.L (heat shock protein family D (Hsp60) member 1 L homeolog)

Disease: hyperglycemia
Abnormally high BLOOD GLUCOSE level.
Identifier: DOID:4195
Synonyms: Hyperglycemias; Postprandial Hyperglycemia; Postprandial Hyperglycemias
Parent terms: is a glucose metabolism disease
Child terms with annotated genes: glucose intolerance (12)
